Heroin Dependence
Homo sapiens, Harmonizome dataset DisGeNET Gene-Disease Associations

An opiate dependence that involves the continued use of heroin despite problems related to use of the substance. (Human Disease Ontology, DOID_9976)

Link: https://www.disgenet.org/browser/0/1/0/C0019337
Set type: disease
Association: gene-disease associations curated from genetic association studies
Measurement: genetic association by data aggregation from genome-wide association and other genetic association studies

Genes (96):
ANKK1, LRRFIP1, RAPSN, EPHB1, DRD3, DBH, AGBL4, SIRT1, SLC6A2, FAAH, CEBPG, RETN, HNRNPH2, OPRD1, FKBP5, RGS9, CRHBP, ZNF611, SLC6A4, ADH1B, LEP, BRSK2, DRD1, TPH2, GRM3,
EEF1A2, SERPINA3, CNR1, ANKS1B, MUSK, ENO2, HNRNPH1, PENK, ADIPOQ, MC2R, HTR2A, GDNF, CRHR2, FLAD1, DRD2, GABRB3, GALR1, MAOA, CTNNA2, NTF4, NTSR1, NR3C2, OPRM1, COMT, ANTXR2,
GRK5, MAPK8, GAD1, CDK5, CRHR1, TPTEP2-CSNK1E, HTR3B, SAGE1, FAS, OPRK1, TPH1, SLC6A3, NPY1R, NGF, CLOCK, GRIN2B, CSNK1E, ABAT, DRD4, MPDZ, PDYN, GRIN3A, DLG4, GRM2, FOXO1,
NCAM1, GABRA2, ABCB1, POMC, GLRA1, GRIN2A, PER3, ALDH2, CCDC42, GRIN3B, NTF3, OR2AG1, AUTS2, ZNF804A, ELK3, HTR1B, BDNF, GABRB2, F2R, NTS, HTR3A
